# GO0015278 calcium release channel activity

Organism: Homo sapiens
Source: miEAA, miRWalk GO mature

microRNAs (7):
- hsa-miR-335-5p
- hsa-miR-124-3p
- hsa-miR-92a-3p
- hsa-let-7c-5p
- hsa-miR-25-3p
- hsa-miR-26b-5p
- hsa-miR-17-5p
